Organism: Homo sapiens
Source: miEAA, NPInter mature

microRNAs (1):
hsa-miR-615-3p

microRNA set: ZNF784
